Organism: Homo sapiens
Source: Probes & Drugs

Targets (84):
- GRK6 (G protein-coupled receptor kinase 6): biochemical pActivity 5.77
- MAPK9 (mitogen-activated protein kinase 9): biochemical pActivity 5.36
- CDK9 (cyclin dependent kinase 9): biochemical pActivity 6.62
- SRPK1 (SRSF protein kinase 1): biochemical pActivity 4.92
- RPS6KA3 (ribosomal protein S6 kinase A3): biochemical pActivity 7.33
- PRKAG1 (protein kinase AMP-activated non-catalytic subunit gamma 1): biochemical pActivity 7.28
- JAK1 (Janus kinase 1): biochemical pActivity 5.37
- ITK (IL2 inducible T cell kinase): biochemical pActivity 5.38
- PRKCZ (protein kinase C zeta): biochemical pActivity 5.96
- LCK (LCK proto-oncogene, Src family tyrosine kinase): biochemical pActivity 5.3
- AKT2 (AKT serine/threonine kinase 2): biochemical pActivity 5.6
- PRKCI (protein kinase C iota): biochemical pActivity 6.14
- BRAF (B-Raf proto-oncogene, serine/threonine kinase): biochemical pActivity 5.96
- FGFR2 (fibroblast growth factor receptor 2): biochemical pActivity 4.77
- MARK4 (microtubule affinity regulating kinase 4): biochemical pActivity 6.55
- MAPKAPK2 (MAPK activated protein kinase 2): biochemical pActivity 5.11
- CCNT1 (cyclin T1): biochemical pActivity 6.62
- IKBKB (inhibitor of nuclear factor kappa B kinase subunit beta): biochemical pActivity 4.51
- PRKACA (protein kinase cAMP-activated catalytic subunit alpha): biochemical pActivity 5.52
- BTK (Bruton tyrosine kinase): biochemical pActivity 4.89
- SYK (spleen associated tyrosine kinase): biochemical pActivity 4.92
- STK26 (serine/threonine kinase 26): biochemical pActivity 6.77
- NEK4 (NIMA related kinase 4): biochemical pActivity 6.32
- ROCK1 (Rho associated coiled-coil containing protein kinase 1): biochemical pActivity 5.64
- PRKCQ (protein kinase C theta): biochemical pActivity 5.06
- RAF1 (Raf-1 proto-oncogene, serine/threonine kinase): biochemical pActivity 6.02
- CSF1R (colony stimulating factor 1 receptor): biochemical pActivity 4.66
- IKBKE (inhibitor of nuclear factor kappa B kinase subunit epsilon): biochemical pActivity 7.32
- MARK3 (microtubule affinity regulating kinase 3): biochemical pActivity 8.3
- TAOK2 (TAO kinase 2): biochemical pActivity 4.96
- NEK2 (NIMA related kinase 2): biochemical pActivity 4.89
- RPS6KB1 (ribosomal protein S6 kinase B1): biochemical pActivity 5.82
- NTRK1 (neurotrophic receptor tyrosine kinase 1): biochemical pActivity 5.68
- CDC42BPA (CDC42 binding protein kinase alpha): biochemical pActivity 6.0
- NUAK1 (NUAK family kinase 1): biochemical pActivity 6.7
- IRAK1 (interleukin 1 receptor associated kinase 1): biochemical pActivity 5.72
- PAK1 (p21 (RAC1) activated kinase 1): biochemical pActivity 5.68
- SGK1 (serum/glucocorticoid regulated kinase 1): biochemical pActivity 6.09
- EPHA8 (EPH receptor A8): biochemical pActivity 4.8
- GRK2 (G protein-coupled receptor kinase 2): biochemical pActivity 4.96
- CLK2 (CDC like kinase 2): biochemical pActivity 6.96
- PIM1 (Pim-1 proto-oncogene, serine/threonine kinase): biochemical pActivity 5.8
- NTRK3 (neurotrophic receptor tyrosine kinase 3): biochemical pActivity 5.85
- DYRK1A (dual specificity tyrosine phosphorylation regulated kinase 1A): biochemical pActivity 6.89
- DAPK1 (death associated protein kinase 1): biochemical pActivity 7.58
- PASK (PAS domain containing serine/threonine kinase): biochemical pActivity 5.85
- SRC (SRC proto-oncogene, non-receptor tyrosine kinase): biochemical pActivity 5.09
- MAPK1 (mitogen-activated protein kinase 1): biochemical pActivity 5.92
- MAP2K6 (mitogen-activated protein kinase kinase 6): biochemical pActivity 5.48
- LRRK2 (leucine rich repeat kinase 2): biochemical pActivity 7.21
- AURKB (aurora kinase B): biochemical pActivity 5.34
- CDK5R1 (cyclin dependent kinase 5 regulatory subunit 1): biochemical pActivity 7.21
- EPHB2 (EPH receptor B2): biochemical pActivity 5.42
- NEK6 (NIMA related kinase 6): cellular pActivity 4.77
- ABL1 (ABL proto-oncogene 1, non-receptor tyrosine kinase): biochemical pActivity 5.04
- CHEK1 (checkpoint kinase 1): biochemical pActivity 6.7
- IRAK4 (interleukin 1 receptor associated kinase 4): biochemical pActivity 5.52
- MAP2K1 (mitogen-activated protein kinase kinase 1): biochemical pActivity 5.96
- AKT3 (AKT serine/threonine kinase 3): biochemical pActivity 5.62
- GRK4 (G protein-coupled receptor kinase 4): biochemical pActivity 6.17
- PDPK1 (3-phosphoinositide dependent protein kinase 1): biochemical pActivity 6.48
- MET (MET proto-oncogene, receptor tyrosine kinase): biochemical pActivity 5.07
- JAK2 (Janus kinase 2): biochemical pActivity 5.36
- PRKAB1 (protein kinase AMP-activated non-catalytic subunit beta 1): biochemical pActivity 7.28
- FLT3 (fms related receptor tyrosine kinase 3): biochemical pActivity 6.24
- GSK3B (glycogen synthase kinase 3 beta): biochemical pActivity 6.82
- MINK1 (misshapen like kinase 1): biochemical pActivity 6.85
- PRKAA1 (protein kinase AMP-activated catalytic subunit alpha 1): biochemical pActivity 7.28
- PKN1 (protein kinase N1): biochemical pActivity 4.77
- JAK3 (Janus kinase 3): biochemical pActivity 5.89
- CAMK4 (calcium/calmodulin dependent protein kinase IV): biochemical pActivity 4.54
- CHEK2 (checkpoint kinase 2): biochemical pActivity 6.41
- ROCK2 (Rho associated coiled-coil containing protein kinase 2): biochemical pActivity 5.96
- CDK2 (cyclin dependent kinase 2): biochemical pActivity 7.29
- TYK2 (tyrosine kinase 2): biochemical pActivity 5.0
- KDR (kinase insert domain receptor): biochemical pActivity 4.96
- CSNK1A1 (casein kinase 1 alpha 1): biochemical pActivity 4.75
- CDK5 (cyclin dependent kinase 5): biochemical pActivity 7.21
- AKT1 (AKT serine/threonine kinase 1): biochemical pActivity 6.06
- MAPK8 (mitogen-activated protein kinase 8): biochemical pActivity 5.36
- GSK3A (glycogen synthase kinase 3 alpha): biochemical pActivity 6.96
- MAPK13 (mitogen-activated protein kinase 13): biochemical pActivity 6.8
- HCK (HCK proto-oncogene, Src family tyrosine kinase): biochemical pActivity 5.19
- BMX (BMX non-receptor tyrosine kinase): biochemical pActivity 5.01

Compound: MARK-IN-2
